Disease: spondyloepimetaphyseal dysplasia with tracheal stenosis and ectodermal dysplasia
Species: Xenopus laevis
Database: Alliance of Genome Resources disease annotations
Description: A spondyloepimetaphyseal dysplasia characterized by short stature, a general delay in bone maturation and epiphyseal ossification, and features suggestive of ectodermal dysplasia, including conical teeth and/or early tooth decay and sparse hair, that has material basis in homozygous or compound heterozygous mutation in the MIMS1 gene on chromosome 18p11.
Identifier: DOID:0070824
Synonyms: SEMDTSED
Parent terms: is a autosomal recessive disease; is a spondyloepimetaphyseal dysplasia; is a ectodermal dysplasia; is a tracheal stenosis
Evidence codes: IEA electronic annotation

Associated genes (2):
- mims1.L (mitochondrial inner membrane scaffold 1 L homeolog): implicated via orthology, IEA based on MIMS1 (Hsa)
- mims1.S (mitochondrial inner membrane scaffold 1 S homeolog): implicated via orthology, IEA based on MIMS1 (Hsa)
